microRNA set: protein localization to endoplasmic reticulum (GO:0070972)
Species: Mus musculus
Database: miEAA, GO Annotations indirect mature

microRNAs (21):
mmu-miR-377-3p, mmu-miR-26a-5p, mmu-miR-669c-3p, mmu-miR-324-3p, mmu-miR-467f, mmu-miR-124-3p, mmu-miR-425-5p, mmu-miR-149-5p, mmu-miR-466d-5p, mmu-miR-466i-5p, mmu-miR-541-5p, mmu-miR-466k, mmu-miR-672-3p, mmu-miR-9-5p, mmu-miR-34b-5p, mmu-miR-15a-5p, mmu-miR-223-3p, mmu-miR-466l-5p, mmu-miR-216c-5p, mmu-miR-466q, mmu-miR-466f-3p
